Organism: Homo sapiens
Source: Harmonizome dataset CTD Gene-Chemical Interactions
Set type: chemical
Association: gene-chemical associations by manual literature curation
Measurement: association by literature curation

Genes (533):
ABCB1 ABCC1 ABCC2 ABCC8 ABCC9 ABCG2 ABI1 ACO2 ACP5 ACTA2 ADAMTS1 ADIPOQ ADM ADORA1 ADRA1B AFP AGER AGR2 AGT AGTR1 AGTR2 AHR AICDA AIF1 AIFM1
AKR1C3 AKT1 ALB ALOX5 ALPG ALPL ALPP APOB APP AQP9 AR ARAF AREG ARID5A ARNT ARTN ATF3 ATP5PO BAD BAX BBC3 BCL2 BCL2L1 BDNF BECN1
BGLAP BIK BMP15 BMP2 BMP4 BMP6 BMP7 BMPR2 BRCA1 C3 C5AR2 CACNA1E CACNB3 CALCA CALR CAMK4 CAPN1 CARM1 CASP3 CASP6 CASP8 CASP9 CAT CAV1 CCL2
CCL3 CCL5 CCNA2 CCNB1 CCND1 CCNE1 CD3E CD44 CD55 CD82 CDC25A CDC25B CDH2 CDK2 CDK4 CDK7 CDKN1A CDKN1B CDT1 CEBPB CFTR CGA CGB3 CHEK2 CHRNA3
CHRNA4 CHRNA7 CHRNB2 CHRNB4 CKB CKS1B CLDN4 CLDN8 CLU COL1A1 COL3A1 COL6A3 COMT CREB1 CREBBP CRP CSNK2A1 CTNNB1 CTSB CTSD CTTN CXADR CXCL1 CXCL10 CXCL12
CXCL8 CXCR1 CXCR2 CXCR4 CXCR5 CYBB CYCS CYP11A1 CYP17A1 CYP19A1 CYP1A1 CYP1A2 CYP1B1 CYP27B1 CYP2C19 CYP2C9 CYP2E1 CYP3A4 DCN DEFB4A DEK DHRS9 DIO3 DNMT1 E2F1
EDN1 EGF EGFR EGR1 EIF4E EIF4EBP1 EIF4G1 ELK1 ELOVL6 EP300 ERBB2 ERBB3 ERBB4 ESR1 ESR2 ESRRA ESRRG EZR F7 FAS FASLG FGF10 FGF7 FGF8 FGF9
FGFR2 FHL2 FKBPL FLT1 FMO1 FOS FOSL1 FOXA1 FOXM1 FOXO1 FOXO3 FOXP3 FSHB FZR1 GADD45B GDF9 GDNF GH1 GHRHR GJA1 GLB1 GNAQ GNRH1 GNRHR GPER1
GPS2 GPT GPX3 GRB2 GRIN1 GRIN2B GRM1 GRM2 GRM3 GSK3B GSTP1 GUCY1A1 GUCY1B1 H19 H2AX H4C16 HADH HDAC1 HMOX1 HNF4A HOXA10 HPSE HRAS HSD11B1 HSD11B2
HSD17B1 HSD17B12 HSD17B2 HSD17B4 HSD17B7 HSDL2 HSF2 HSP90AA1 HSP90B1 HSPA1A HSPA5 HTR1A ICAM1 ID1 IFNG IGF1 IGF1R IGF2 IGFBP1 IGFBP2 IGFBP3 IGFBP6 IL10 IL11 IL12A
IL12B IL17A IL1A IL1B IL1RN IL2 IL33R IL4 IL6 IL6ST INHA INHBA INS INSR IRS1 IRS2 ITGA1 ITGA2 ITGA3 ITGB1 JAG1 JAK2 JUN KAT2B KAT5
KCNG1 KCNMA1 KDR KIT KITLG KLF4 KLK2 KLK3 KLRC1 KLRC3 KRT18 KRT8 LCOR LEF1 LEP LEPR LHB LHCGR LIF LLGL2 LPO LTF MAP2K1 MAPK1 MAPK14
MAPK3 MAPK8 MAPT MBD2 MBD4 MCM2 MCM3 MCM4 MCM6 MCM7 MDM2 MED1 MEN1 MKI67 MLH1 MMP1 MMP14 MMP2 MMP3 MMP7 MMP9 MPO MT-ATP6 MTA3 MTOR
MYC MYH10 NAMPT NCF2 NCOA1 NCOA2 NCOA3 NCOA6 NCOR1 NCOR2 NDUFB8 NELFB NFE2L1 NFE2L2 NFE2L3 NFIC NFKB1 NFKBIA NGF NKD1 NMNAT1 NNMT NOG NOS2 NOS3
NOTCH1 NPPA NPPC NPVF NQO1 NR1I2 NR1I3 NR3C1 NR3C2 NR5A1 NR5A2 NRIP1 NTF3 ODC1 OLFM1 ORM1 ORM2 OVGP1 OXT OXTR P4HB PAEP PARP1 PAWR PCNA
PDCD4 PDE4D PDGFA PDGFB PECAM1 PELP1 PER1 PGR PHB1 PHB2 PIAS1 PIK3R1 PLA2G2A PLAT PLAUR PLK1 PNOC PNRC2 POMC POU1F1 PPARG PPARGC1A PPP1R9B PPRC1 PRAME
PRDX4 PRDX5 PRKAA1 PRKAA2 PRKCA PRL PROC PROS1 PTEN PTGER1 PTGER2 PTGER3 PTGER4 PTGFR PTGS2 PTHLH PTK2 PTMA RAC1 RAC3 RAF1 RARRES2 RB1 RBP4 RCOR1
RELA RGS20 RGS9 RHOA RNF4 RPS6 RPS6KB1 S100G SCARB1 SDC3 SELP SERPINA6 SERPINB9 SERPINC1 SERPINE1 SFN SHBG SHC1 SIAH2 SIN3A SIRT1 SIRT2 SKIL SKP2 SLC11A2
SLC18A2 SLC1A2 SLC1A3 SLC22A1 SLC22A12 SLC22A24 SLC22A3 SLC23A2 SLC24A3 SLC2A1 SLC2A2 SLC2A9 SLC30A3 SLC30A9 SLC31A1 SLC5A5 SLC6A3 SLC7A4 SLC9A1 SLC9A2 SLC9A4 SMAD2 SMAD3 SNAI1 SNAI2
SOD1 SOD2 SOD3 SP1 SPATA13 SPP1 SRC STAR STAT1 STAT3 STAT5A STC1 STUB1 SULT1A1 SULT1A3 SULT1E1 TBX21 TCL1B TERT TFF1 TFPI TGFB1 TGFB3 TH THBS1
TIMP2 TMEM121B TNF TP53 TRH TRIM25 TRIO TRPV1 TRRAP TSC22D3 TSHB TSHR TUBB3 TXNRD1 TYR UBE2I UBE3A UGT1A1 UGT1A10 UGT1A3 UGT1A7 UGT1A8 UGT1A9 UGT2B15 UGT2B7
UQCRC2 VASP VCAM1 VDR VEGFA VIM WT1 ZNF366

Set: Estradiol
A 3-hydroxy steroid that is estra-1,3,5(10)-triene substituted by hydroxy groups at positions 3 and 17. (Chemical Entities of Biological Interest Ontology, CHEBI_23965)
Link: http://ctdbase.org/detail.go?type=chem&acc=D004958
